regulation of extracellular matrix disassembly (GO:0010715)
Mus musculus, miEAA, GO Annotations mature

microRNAs (2):
- mmu-miR-195a-5p
- mmu-miR-29b-3p
